microRNA set: pattern recognition receptor activity
Species: Homo sapiens
Database: miEAA, miRPathDB GO Molecular function mature

microRNAs (1):
hsa-miR-146a-5p
